GO term: regulation of extracellular matrix constituent secretion
Species: Macaca mulatta
Database: Gene Ontology annotations
Description: Any process that modulates the rate, frequency, or extent of the controlled release of molecules that form the extracellular matrix, including carbohydrates and glycoproteins by a cell or a group of cells.
Identifier: GO:0003330
Parent terms: is a regulation of extracellular matrix organization; is a regulation of secretion by cell
Regulates: regulates extracellular matrix constituent secretion
Child terms with annotated genes: positive regulation of extracellular matrix constituent secretion (2); negative regulation of extracellular matrix constituent secretion (3)
Aspect: biological process
Evidence codes: IEA electronic annotation

Genes annotated directly (1):
- RIC1 (RIC1 homolog, RAB6A GEF complex partner 1): involved in, IEA

Further genes annotated to more specific terms (5):
ADTRP, BMP2, IER3IP1, NOTCH1, TNFRSF1A
